Organism: Homo sapiens
Source: Probes & Drugs

Targets (4):
- CTSS (cathepsin S): biochemical pActivity 6.47
- CTSL (cathepsin L): biochemical pActivity 6.57
- CTSK (cathepsin K): biochemical pActivity 5.19
- CTSB (cathepsin B): biochemical pActivity 5.29

Compound: PD138363
